# PAK1 (p21 (RAC1) activated kinase 1)

Organism: Homo sapiens
Source: KEA3, PTMsigDB library
Content: substrates from PTMsigDB

Substrates (45):
- ARHGDIA (Rho GDP dissociation inhibitor alpha)
- ARHGEF2 (Rho/Rac guanine nucleotide exchange factor 2)
- ARPC1B (actin related protein 2/3 complex subunit 1B)
- AURKA (aurora kinase A)
- BAD (BCL2 associated agonist of cell death)
- BRAF (B-Raf proto-oncogene, serine/threonine kinase)
- CRK (CRK proto-oncogene, adaptor protein)
- CTBP1 (C-terminal binding protein 1)
- CTNNB1 (catenin beta 1)
- CTTN (cortactin)
- DYNLL1 (dynein light chain LC8-type 1)
- ELF3 (E74 like ETS transcription factor 3)
- ESR1 (estrogen receptor 1)
- FLNA (filamin A)
- FXR1 (FMR1 autosomal homolog 1)
- GIT1 (GIT ArfGAP 1)
- GNAZ (G protein subunit alpha z)
- H3C1 (H3 clustered histone 1)
- HACE1 (HECT domain and ankyrin repeat containing E3 ubiquitin protein ligase 1)
- ILK (integrin linked kinase)
- ITGB3BP (integrin subunit beta 3 binding protein)
- KIF2C (kinesin family member 2C)
- LIMK1 (LIM domain kinase 1)
- MAP2K1 (mitogen-activated protein kinase kinase 1)
- MAP3K1 (mitogen-activated protein kinase kinase kinase 1)
- MORC2 (MORC family CW-type zinc finger 2)
- MYL9 (myosin light chain 9)
- MYLK (myosin light chain kinase)
- NF2 (NF2, moesin-ezrin-radixin like (MERLIN) tumor suppressor)
- PA2G4 (proliferation-associated 2G4)
- PAK1 (p21 (RAC1) activated kinase 1)
- PCBP1 (poly(rC) binding protein 1)
- PGAM1 (phosphoglycerate mutase 1)
- PGM1 (phosphoglucomutase 1)
- PLK1 (polo like kinase 1)
- PREX2 (phosphatidylinositol-3,4,5-trisphosphate dependent Rac exchange factor 2)
- PXN (paxillin)
- RAF1 (Raf-1 proto-oncogene, serine/threonine kinase)
- RUNX3 (RUNX family transcription factor 3)
- SNAI1 (snail family transcriptional repressor 1)
- SNAI2 (snail family transcriptional repressor 2)
- SPEN (spen family transcriptional repressor)
- STMN1 (stathmin 1)
- TBCB (tubulin folding cofactor B)
- VIM (vimentin)
